GO Biological Process Annotations 2015
Organism: Homo sapiens
Source: Harmonizome

## positive regulation of urothelial cell proliferation
Any process that activates or increases the rate or extent of urothelial cell proliferation. (Gene Ontology, GO_0050677)
Genes: FGF10

## penile erection
The hardening, enlarging and rising of the penis which often occurs in the sexually aroused male and enables sexual intercourse. Achieved by increased inflow of blood into the vessels of erectile tissue, and decreased outflow. (Gene Ontology, GO_0043084)
Genes: ACVR2A, AVP, AVPR1A, EDNRA

## somatotropin secreting cell differentiation
The process in which a relatively unspecialized cell acquires specialized structural and/or functional features of a somatotropin secreting cell. A somatotropin secreting cell is an acidophilic cell of the anterior pituitary that produces growth hormone, somatotropin. (Gene Ontology, GO_0060126)
Genes: PITX2, PROP1, WNT4

## l-lysine import across plasma membrane
The directed movement of L-lysine from outside of a cell, across the plasma membrane and into the cytosol. (Gene Ontology, GO_0097639)
Genes: SLC7A2

## interleukin-1 biosynthetic process
The chemical reactions and pathways resulting in the formation of interleukin-1, an interleukin produced mainly by activated macrophages. It is involved in the inflammatory response, and is identified as an endogenous pyrogen. (Gene Ontology, GO_0042222)
Genes: CMA1

## interleukin-33-mediated signaling pathway
A series of molecular signals initiated by the binding of interleukin-33 to a receptor on the surface of a cell, and ending with regulation of a downstream cellular process, e.g. transcription. (Gene Ontology, GO_0038172)
Genes: IL33R

## positive regulation of aldosterone secretion
Any process that activates or increases the frequency, rate or extent of aldosterone secretion. (Gene Ontology, GO_2000860)
Genes: BMP6, C1QTNF1

## cysteine biosynthetic process
The chemical reactions and pathways resulting in the formation of cysteine, 2-amino-3-mercaptopropanoic acid. (Gene Ontology, GO_0019344)
Genes: CTH, GGT1

## cellular response to lipoprotein particle stimulus
Any process that results in a change in state or activity of a cell (in terms of movement, secretion, enzyme production, gene expression, etc.) as a result of a lipoprotein particle stimulus. (Gene Ontology, GO_0071402)
Genes: CCL2, NPC1, SIGLEC15

## mitochondrial alanyl-trna aminoacylation
The process of coupling alanine to alanyl-tRNA in a mitochondrion, catalyzed by alanyl-tRNA synthetase. In tRNA aminoacylation, the amino acid is first activated by linkage to AMP and then transferred to either the 2'- or the 3'-hydroxyl group of the 3'-adenosine residue of the tRNA. (Gene Ontology, GO_0070143)
Genes: AARS2

## metanephric distal tubule morphogenesis
The process in which the anatomical structures of a metanephric distal tubule are generated and organized. The metanephric distal tubule is a metanephric nephron tubule that begins at the macula densa and extends to the metanephric connecting tubule. (Gene Ontology, GO_0072287)
Genes: PKD1

## regulation of acrosomal vesicle exocytosis
Any process that modulates the frequency, rate or extent of acrosomal vesicle exocytosis. (Gene Ontology, GO_2000367)
Genes: ZP3

## head morphogenesis
The process in which the anatomical structures of the head are generated and organized. The head is the anterior-most division of the body. (Gene Ontology, GO_0060323)
Genes: ATP6AP2, FLVCR1, IHH, SSBP3, STRA6, WNT3

## n-terminal protein palmitoylation
The covalent attachment of a palmitoyl group to the N-terminal amino acid residue of a protein. (Gene Ontology, GO_0006500)
Genes: MAP6D1

## 5-phosphoribose 1-diphosphate biosynthetic process
The chemical reactions and pathways resulting in the formation of 5-phosphoribose 1-diphosphate, also known as 5-phosphoribosyl-1-pyrophosphate. (Gene Ontology, GO_0006015)
Genes: PRPS1, PRPS1L1, PRPS2, PYGL

## common-partner smad protein phosphorylation
The process of introducing a phosphate group on to a common-partner SMAD protein. A common partner SMAD protein binds to pathway-restricted SMAD proteins forming a complex that translocates to the nucleus. (Gene Ontology, GO_0007182)
Genes: BMP4, PML, SMAD2, SPTBN1, TGFB1, TGFBR2

## response to disaccharide
Any process that results in a change in state or activity of a cell or an organism (in terms of movement, secretion, enzyme production, gene expression, etc.) as a result of a disaccharide stimulus. (Gene Ontology, GO_0034285)
Genes: ADIPOQ, CALCRL, ERCC1, GFPT1, OXT, SLC6A1

## positive regulation of cellular extravasation
Any process that activates or increases the frequency, rate, or extent of cellular extravasation. (Gene Ontology, GO_0002693)
Genes: ADAM8, CCL2, CCR2, FADD, ICAM1, PLVAP

## regulation of heterochromatin assembly
Any process that modulates the frequency, rate, extent or location of heterochromatin formation. (Gene Ontology, GO_0031445)
Genes: TPR

## actomyosin contractile ring assembly
The process of assembly of a ring composed of actin, myosin, and associated proteins that will function in cytokinesis. (Gene Ontology, GO_0000915)
Genes: RACGAP1

## pyrimidine deoxyribonucleoside monophosphate biosynthetic process
The chemical reactions and pathways resulting in the formation of pyrimidine deoxynucleoside monophosphate, a compound consisting of a pyrimidine base linked to a deoxyribose sugar esterified with phosphate on the sugar. (Gene Ontology, GO_0009177)
Genes: DUT, TYMS

## regulation of blood volume by renin-angiotensin
The process in which the renin-angiotensin system controls the rate of fluid intake and output into the blood. (Gene Ontology, GO_0002016)
Genes: ACE, AGT, AGTR2, CYBA, DRD3, RPS6KA2

## alditol catabolic process
The chemical reactions and pathways resulting in the breakdown of alditols, any polyhydric alcohol derived from the acyclic form of a monosaccharide by reduction of its aldehyde or keto group to an alcoholic group. (Gene Ontology, GO_0019405)
Genes: GK, GK2, GK5, GPD2, SORD

## gonad morphogenesis
The process in which the anatomical structures of the gonads are generated and organized. A gonad is an animal organ producing gametes, e.g. the testes or the ovary in mammals. (Gene Ontology, GO_0035262)
Genes: LHX9

## l-methionine biosynthetic process from s-adenosylmethionine
The chemical reactions and pathways resulting in the formation of L-methionine from other compounds, including S-adenosylmethionine. (Gene Ontology, GO_0019284)
Genes: APIP, MRI1

## regulation of sphingolipid mediated signaling pathway
Any process that modulates the frequency, rate or extent of sphingolipid signaling. (Gene Ontology, GO_1902068)
Genes: PLPP3

## regulation of camp catabolic process
Any process that modulates the frequency, rate or extent of the chemical reactions and pathways resulting in the breakdown of the nucleotide cAMP (cyclic AMP, adenosine 3',5'-cyclophosphate). (Gene Ontology, GO_0030820)
Genes: EGLN1, RACK1, MAPK7, RAPGEF3

## peptidyl-lysine hydroxylation to 5-hydroxy-l-lysine
The hydroxylation of peptidyl-lysine to peptidyl-5-hydroxy-L-lysine. (Gene Ontology, GO_0018395)
Genes: JMJD6

## histamine secretion by mast cell
The regulated release of histamine by a mast cell or group of mast cells. (Gene Ontology, GO_0002553)
Genes: ADORA3, BTK, LYN, SNAP23, YWHAZ

## intermediate-density lipoprotein particle remodeling
The acquisition, loss or modification of a protein or lipid within an intermediate-density lipoprotein particle. (Gene Ontology, GO_0034373)
Genes: LIPC

